GO term: neuromuscular junction
Species: Mus musculus
Database: Gene Ontology annotations
Description: The junction between the axon of a motor neuron and a muscle fiber. In response to the arrival of action potentials, the presynaptic button releases molecules of neurotransmitters into the synaptic cleft. These diffuse across the cleft and transmit the signal to the postsynaptic membrane of the muscle fiber, leading to a change in post-synaptic potential.
Identifier: GO:0031594
Parent terms: is a synapse
Child terms with annotated genes: postsynapse of neuromuscular junction (1)
Aspect: cellular component
Evidence codes: EXP inferred from experiment; IBA biological aspect of ancestor; IC inferred by curator; IDA direct assay; IEA electronic annotation; IEP expression pattern; IMP mutant phenotype; IPI physical interaction; ISO sequence orthology; ISS sequence or structural similarity; NAS non-traceable author statement

Genes annotated directly (89):
- Erbb4 (erb-b2 receptor tyrosine kinase 4): is active in, IDA PMID:22184199; IMP PMID:22184199
- Tuba1a (tubulin, alpha 1A): is active in, IDA PMID:26658218; IMP PMID:26658218
- Unc13c (unc-13 homolog C): is active in, IBA
- Chrnd (cholinergic receptor, nicotinic, delta polypeptide): is active in, IDA PMID:4781450; IEA; ISO
- P2rx7 (purinergic receptor P2X, ligand-gated ion channel, 7): is active in, IPI with P2rx7 PMID:15713258 | located in, IDA (part of motor neuron; part of tibial nerve) PMID:15713258
- Chrnb1 (cholinergic receptor nicotinic beta 1 subunit): is active in, IDA PMID:4781450; IEA; ISO
- Crkl (Crk like proto-oncogene, adaptor protein): is active in, IDA PMID:21041412; IMP PMID:21041412
- Myh9 (myosin, heavy polypeptide 9, non-muscle): located in, IDA PMID:16012337
- Ank3 (ankyrin 3, epithelial): located in, ISS; ISO
- Itgb1 (integrin beta 1 (fibronectin receptor beta)): located in, IDA (part of cell of skeletal muscle) PMID:9415431; ISO; IEA
- Large1 (LARGE xylosyl- and glucuronyltransferase 1): is active in, IMP PMID:19346129
- Vamp1 (vesicle-associated membrane protein 1): is active in, IDA PMID:21282288; IMP PMID:21282288
- Cd2ap (CD2-associated protein): is active in, IDA PMID:31412248; IEP PMID:31412248; IMP PMID:31412248
- Adora3 (adenosine A3 receptor): is active in, IDA PMID:24754634
- Prkaca (protein kinase, cAMP dependent, catalytic, alpha): is active in, ISO | located in, IDA PMID:8794865
- F2r (coagulation factor II thrombin receptor): located in, ISS; ISO
- Unc13a (unc-13 homolog A): is active in, IBA | located in, IDA PMID:15988013; IEA
- Lama2 (laminin, alpha 2): is active in, IDA PMID:9396756
- Syt2 (synaptotagmin II): is active in, IDA PMID:17192432; IEP PMID:17192432; IMP PMID:17192432
- Lamb2 (laminin, beta 2): is active in, IDA PMID:9396756
- Syp (synaptophysin): located in, IDA PMID:20826656
- Stxbp5l (syntaxin binding protein 5-like): is active in, EXP PMID:24744148; IDA PMID:24744148; IMP PMID:24744148
- Slc5a7 (solute carrier family 5 (choline transporter), member 7): located in, IEA; ISO
- Itga7 (integrin alpha 7): located in, IDA (part of skeletal muscle tissue) PMID:18611855
- Prkar1a (protein kinase, cAMP dependent regulatory, type I, alpha): located in, IDA PMID:8794865
- Tbc1d24 (TBC1 domain family, member 24): located in, ISS
- Nefm (neurofilament, medium polypeptide): located in, IDA (part of motor neuron; part of tibial nerve) PMID:15713258; IDA PMID:16012337; IDA PMID:20826656
- Epha7 (Eph receptor A7): is active in, ISO | located in, ISO; IEA
- Lama5 (laminin, alpha 5): is active in, IDA PMID:9396756
- Nrxn1 (neurexin I): located in, NAS PMID:28194405
- Camk2d (calcium/calmodulin-dependent protein kinase II, delta): located in, IDA (part of cell of skeletal muscle; part of gastrocnemius muscle) PMID:17873280
- Dok7 (docking protein 7): is active in, IDA (part of skeletal muscle fiber) PMID:14622576 | located in, IDA (part of cell of skeletal muscle; part of skeletal musculature) PMID:16794080
- Itga3 (integrin alpha 3): is active in, IDA PMID:28386022; IMP PMID:28386022
- Dock7 (dedicator of cytokinesis 7): is active in, IDA PMID:21041412; IMP PMID:21041412
- Rapsn (receptor-associated protein of the synapse): is active in, IDA PMID:27225759; IMP PMID:27225759; IDA PMID:27839998; IMP PMID:27839998; 2 more | located in, IDA (part of cell of skeletal muscle; part of hindlimb) PMID:17119023; IDA PMID:20053883; IDA (part of intercostal muscle) PMID:8416841; ISO; 1 more
- Dnajc5 (DnaJ heat shock protein family (Hsp40) member C5): is active in, IDA PMID:22500637; IEP PMID:22500637; IMP PMID:22500637
- Ache (acetylcholinesterase): is active in, ISO; IEA | located in, IDA (part of skeletal muscle tissue) PMID:7885444
- Napa (N-ethylmaleimide sensitive fusion protein attachment protein alpha): is active in, ISO; IEA
- Stx1b (syntaxin 1B): is active in, IDA PMID:24587181; IEP PMID:24587181; IMP PMID:24587181
- Sv2a (synaptic vesicle glycoprotein 2a): located in, IDA (part of motor neuron; part of tibial nerve) PMID:15713258
- Dlg1 (discs large MAGUK scaffold protein 1): is active in, IBA | located in, IDA (part of cell of skeletal muscle; part of quadriceps femoris muscle) PMID:9674605; IEA
- Trip4 (thyroid hormone receptor interactor 4): located in, ISS; IEA; ISO
- Ntrk2 (neurotrophic tyrosine kinase, receptor, type 2): located in, IDA PMID:10595510
- Unc13b (unc-13 homolog B): is active in, IBA | located in, IDA PMID:15988013; IEA
- Slc8a3 (solute carrier family 8 (sodium/calcium exchanger), member 3): located in, IDA PMID:14722618
- Snta1 (syntrophin, acidic 1): is active in, IBA | located in, ISO
- Dnaja3 (DnaJ heat shock protein family (Hsp40) member A3): located in, IDA PMID:19038220
- Kcnc4 (potassium voltage gated channel, Shaw-related subfamily, member 4): located in, IDA PMID:15610163
- Cdk5r1 (cyclin dependent kinase 5, regulatory subunit 1): located in, ISS; ISO
- Col4a5 (collagen, type IV, alpha 5): located in, IDA (part of skeletal muscle tissue) PMID:7885444
- Cib2 (calcium and integrin binding family member 2): located in, IDA (part of skeletal muscle tissue) PMID:18611855
- Syngr3 (synaptogyrin 3): is active in, IDA PMID:14755516; IEP PMID:14755516; IBA | located in, IDA PMID:14755516
- Nrg1 (neuregulin 1): located in, IDA PMID:7589796
- Lamc1 (laminin, gamma 1): is active in, IDA PMID:9396756
- Musk (muscle, skeletal, receptor tyrosine kinase): is active in, IDA (part of skeletal muscle fiber) PMID:14622576 | located in, IDA (part of cell of skeletal muscle; part of hindlimb) PMID:17119023; IDA (part of myotube) PMID:18957220; IDA PMID:19038220; IDA PMID:20053883; 2 more
- Nlgn1 (neuroligin 1): located in, NAS PMID:28194405
- Pdzrn3 (PDZ domain containing RING finger 3): is active in, IBA | located in, IDA PMID:17576800
- App (amyloid beta precursor protein): located in, IDA (part of gastrocnemius muscle) PMID:10845772
- Dlgap3 (DLG associated protein 3): is active in, IDA PMID:15024750; IEP PMID:15024750
- Dlgap4 (DLG associated protein 4): is active in, IDA PMID:15024750; IEP PMID:15024750
- Kcnc3 (potassium voltage gated channel, Shaw-related subfamily, member 3): located in, IDA PMID:15610163
- Nefl (neurofilament, light polypeptide): is active in, IDA PMID:25232125; IMP PMID:25232125
- Fchsd2 (FCH and double SH3 domains 2): is active in, IBA
- Rock2 (Rho-associated coiled-coil containing protein kinase 2): is active in, IDA PMID:22986902
- Cdh15 (cadherin 15): located in, IDA (part of gastrocnemius muscle) PMID:8921257
- Erbb2 (erb-b2 receptor tyrosine kinase 2): is active in, IDA PMID:22184199; IMP PMID:22184199
- Akap1 (A kinase anchor protein 1): is active in, ISO | located in, ISO
- Dlg2 (discs large MAGUK scaffold protein 2): is active in, IBA | located in, IEA
- Fchsd1 (FCH and double SH3 domains 1): is active in, IBA
- Cdk5 (cyclin dependent kinase 5): is active in, ISO | located in, ISS; ISO
- Sync (syncoilin): is active in, IBA | located in, IDA PMID:11330864
- Crk (Crk proto-oncogene, adaptor protein): is active in, IDA PMID:21041412; IMP PMID:21041412
- Chrna1 (cholinergic receptor nicotinic alpha 1 subunit): is active in, IDA PMID:4781450; ISO | located in, IDA (part of cell of skeletal muscle; part of hindlimb musculature) PMID:16203963; IDA PMID:20053883; ISO; IEA
- Apbb1 (amyloid beta precursor protein binding family B member 1): is active in, IDA PMID:27734846; IMP PMID:27734846
- Dlg4 (discs large MAGUK scaffold protein 4): is active in, IBA | located in, IEA
- Ngfr (nerve growth factor receptor (TNFR superfamily, member 16)): is active in, IDA PMID:31514753; IMP PMID:31514753; ISO | located in, IEA
- Lrp4 (low density lipoprotein receptor-related protein 4): located in, IDA (part of myotube) PMID:18957220; IC PMID:22038977
- Spock1 (sparc/osteonectin, cwcv and kazal-like domains proteoglycan 1): located in, IDA PMID:10842087
- Sarm1 (sterile alpha and HEAT/Armadillo motif containing 1): is active in, IDA PMID:22678360; IMP PMID:22678360
- Dlg3 (discs large MAGUK scaffold protein 3): is active in, IBA | located in, IEA
- Utrn (utrophin): is active in, IBA | located in, IDA (part of fast muscle cell) PMID:12808150; IDA PMID:1461282; IDA (part of cell of skeletal muscle; part of hindlimb) PMID:17119023; IDA (part of cell of skeletal muscle; part of quadriceps femoris muscle) PMID:9674605; 1 more
- Pls3 (plastin 3 (T-isoform)): is active in, IDA PMID:23263861; IMP PMID:23263861
- Lama4 (laminin, alpha 4): is active in, IDA PMID:9396756
- Myh10 (myosin, heavy polypeptide 10, non-muscle): located in, IDA PMID:16012337
- Des (desmin): located in, IDA PMID:11694502
- Hdac4 (histone deacetylase 4): located in, IDA (part of cell of skeletal muscle; part of gastrocnemius muscle) PMID:17873280
- Chrne (cholinergic receptor, nicotinic, epsilon polypeptide): is active in, IDA PMID:12832540; IDA PMID:4781450; ISO
- Serpine2 (serine (or cysteine) peptidase inhibitor, clade E, member 2): located in, IDA PMID:2037625
- Colq (collagen like tail subunit of asymmetric acetylcholinesterase): is active in, ISO | located in, IDA PMID:20053883

Genes annotated directly: located in, ISO; IEA (5):
- Cav3 (caveolin 3)
- Psen1 (presenilin 1)
- Efna2 (ephrin A2)
- Epha4 (Eph receptor A4)
- Postn (periostin, osteoblast specific factor)

Genes annotated directly: is active in, ISO (6):
- Cyth1 (cytohesin 1)
- Erbin (Erbb2 interacting protein)
- Prkce (protein kinase C, epsilon)
- Rph3a (rabphilin 3A)
- Slc18a3 (solute carrier family 18 (vesicular monoamine), member 3)
- Stxbp5 (syntaxin binding protein 5 (tomosyn))

Genes annotated directly: located in, ISO (8):
Ppp1r9a, Cxadr, Pclo, Thbs4, Gria1, Prkcq, Ptn, Kcnn3

Complexes and other annotated entities (2):
- NLGN1(-SSA-SSB) - NRXN1-beta(-SS4) complex: located in, NAS PMID:28194405
- NLGN1(+SSA+SSB) - NRXN1-beta(-SS4) complex: located in, NAS PMID:28194405

Further genes annotated to more specific terms (1):
Bloc1s6
